Organism: Canis lupus familiaris
Source: Gene Ontology annotations
Aspect: molecular function
Evidence codes: IEA electronic annotation

Genes annotated directly (1):
- KYAT1 (kynurenine aminotransferase 1): enables, IEA

GO term: L-glutamine:phenylpyruvate transaminase activity
Catalysis of the reaction: 3-phenylpyruvate + L-glutamine = 2-oxoglutaramate + L-phenylalanine.
Identifier: GO:0047316
Synonyms: glutamine-phenylpyruvate aminotransferase activity; glutamine-phenylpyruvate transaminase activity
Parent terms: is a amino acid transaminase activity
